HMX3 (Homo sapiens): relations recorded in curated interaction databases

HMX3 interacts with DCAF6 (BioGRID) [PMID 36688959]; DCPS (BioGRID) [PMID 29478914]; METTL14 (BioGRID) [PMID 36597993]; MYC (BioGRID) [PMID 35013218]; MYCN (BioGRID) [PMID 35013218]; PLEKHA4 (BioGRID) [PMID 31091453]; STAMBPL1 (BioGRID) [PMID 19615732]; USP38 (BioGRID) [PMID 19615732, 36204976].